GO term: coenzyme A biosynthetic process
Species: Rattus norvegicus
Database: Gene Ontology annotations
Description: The chemical reactions and pathways resulting in the formation of coenzyme A, 3'-phosphoadenosine-(5')diphospho(4')pantatheine, an acyl carrier in many acylation and acyl-transfer reactions in which the intermediate is a thiol ester.
Identifier: GO:0015937
Synonyms: CoA biosynthesis; coenzyme A anabolism; coenzyme A biosynthesis; coenzyme A formation; coenzyme A synthesis
Parent terms: is a coenzyme A metabolic process; is a sulfur compound biosynthetic process; is a purine-containing compound biosynthetic process; is a nucleoside phosphate biosynthetic process
Aspect: biological process
Evidence codes: IBA biological aspect of ancestor; IEA electronic annotation; ISO sequence orthology

Genes annotated directly (10):
- Acat1 (acetyl-CoA acetyltransferase 1): involved in, IEA; ISO
- Acot7 (acyl-CoA thioesterase 7): involved in, ISO
- Coasy (Coenzyme A synthase): acts upstream of or within, ISO | involved in, IEA; ISO
- Dcakd (dephospho-CoA kinase domain containing): involved in, IEA; IBA
- Pank1 (pantothenate kinase 1): acts upstream of or within, ISO | involved in, IEA; IBA; ISO
- Pank2 (pantothenate kinase 2): acts upstream of or within, ISO | involved in, IEA; IBA; ISO
- Pank3 (pantothenate kinase 3): acts upstream of or within, ISO | involved in, IEA; IBA; ISO
- Pank4 (pantothenate kinase 4): involved in, IEA; IBA
- Ppcdc (phosphopantothenoylcysteine decarboxylase): involved in, ISO
- Ppcs (phosphopantothenoylcysteine synthetase): involved in, IBA; IEA; ISO
